Organism: Nakaseomyces glabratus CBS 138
Source: Gene Ontology annotations
Aspect: biological process
Evidence codes: ISA sequence alignment

Genes annotated directly (1):
- IPC1 (phosphatase PAP2 family protein): acts upstream of or within, ISA PMID:10564728

Further genes annotated to more specific terms (3):
- CAGL0M05621g
- SCS7 (fatty acid alpha-hydroxylase)
- SUR2 (sphingosine hydroxylase)

GO term: inositol phosphoceramide metabolic process
The chemical reactions and pathways involving inositol phosphoceramides, any lipid with a phosphodiester bridge between an inositol residue and the ceramide group.
Identifier: GO:0006673
Synonyms: inositol phosphorylceramide metabolic process; inositol phosphorylceramide metabolism; inositolphosphoceramide metabolism
Parent terms: is a phospholipid metabolic process; is a sphingolipid metabolic process
Child terms with annotated genes: mannosyl-inositol phosphorylceramide metabolic process (3)
